Organism: Canis lupus familiaris
Source: Gene Ontology annotations
Aspect: molecular function
Evidence codes: IBA biological aspect of ancestor; IEA electronic annotation; ISS sequence or structural similarity

Genes annotated directly (5):
- FGF1 (fibroblast growth factor 1): enables, IEA; ISS
- IGFALS (insulin like growth factor binding protein acid labile subunit): enables, IBA
- VEGFA (vascular endothelial growth factor A): enables, IEA; ISS
- APOE (apolipoprotein E): enables, ISS; IEA
- CXCL8 (C-X-C motif chemokine ligand 8): enables, IEA; ISS

Genes annotated directly: enables, IEA (60):
CXCL13 SFRP1 FBN1 APP MPO APOA5 THBS3 ADAMTS1 EFEMP2 FGFBP3 F2 CHRD THBS1 LIPI ADGRG1 SLIT2 LOC491316 COL5A3 VEGFB LPL COMP RSPO2 PTPRS CLEC3B PCOLCE2
FURIN MSTN PTPRC PTN SMOC1 BMP4 LTF PLA2G2D LOC119878767 FGF10 AAMP APLP2 SMOC2 APOB CCDC80 ALK CCN2 LIPH LRPAP1 A0A8I3MHR2 THBS4 RPL22 ADAMTS5 CTSG FBLN7
CXCL11 MDK APLP1 ELSPBP1 CCN3 FGFRL1 CXCL10 PCSK6 CRISPLD2 RTN4RL1

Genes annotated directly: enables, IBA; IEA (16):
CCN1, CCN4, CCN5, CCN6, ECM2, EVA1C, HBEGF, HRG, IMPG2, LOC111097660, NDNF, NELL1, NELL2, PRELP, SLIT1, SLIT3

GO term: heparin binding
Binding to heparin, a member of a group of glycosaminoglycans found mainly as an intracellular component of mast cells and which consist predominantly of alternating alpha-(1->4)-linked D-galactose and N-acetyl-D-glucosamine-6-sulfate residues.
Identifier: GO:0008201
Parent terms: is a glycosaminoglycan binding; is a sulfur compound binding
